Organism: Mus musculus
Source: miEAA, GO Annotations indirect mature

microRNAs (21):
mmu-miR-132-3p, mmu-miR-138-5p, mmu-miR-146b-5p, mmu-miR-17-5p, mmu-miR-195a-5p, mmu-miR-199a-5p, mmu-miR-200a-3p, mmu-miR-204-5p, mmu-miR-20a-5p, mmu-miR-217-5p, mmu-miR-22-3p, mmu-miR-26a-5p, mmu-miR-29b-3p, mmu-miR-335-3p, mmu-miR-344d-3p, mmu-miR-344e-3p, mmu-miR-34a-5p, mmu-miR-410-3p, mmu-miR-590-3p, mmu-miR-7b-5p, mmu-miR-9-5p

microRNA set: peptidyl-lysine acetylation (GO:0018394)
